NONMMUG036686
Mus musculus, miEAA, NPInter mature

microRNAs (29):
mmu-miR-1192 mmu-miR-1197-3p mmu-miR-128-3p mmu-miR-133b-3p mmu-miR-133c mmu-miR-139-5p mmu-miR-1962 mmu-miR-1a-3p mmu-miR-200c-3p mmu-miR-206-3p mmu-miR-299a-5p mmu-miR-346-5p mmu-miR-351-5p mmu-miR-365-3p mmu-miR-374c-5p mmu-miR-376c-3p mmu-miR-411-3p mmu-miR-429-3p mmu-miR-485-5p mmu-miR-495-3p mmu-miR-497a-5p mmu-miR-544-5p mmu-miR-6349 mmu-miR-6367 mmu-miR-6382
mmu-miR-6394 mmu-miR-6539 mmu-miR-668-3p mmu-miR-7229-5p
